Organism: Homo sapiens
Source: Enrichr library lncHUB lncRNA Co-Expression
Set type: genes whose expression correlates most with the named gene across public RNA-seq samples
Resource: https://amp.pharm.mssm.edu/lnchub/

Genes (100):
- AKAP11 (A-kinase anchoring protein 11)
- ARB2A (ARB2 cotranscriptional regulator A)
- ATXN1 (ataxin 1)
- BBX (BBX high mobility group box domain containing)
- BLTP1 (bridge-like lipid transfer protein family member 1)
- BMPR2 (bone morphogenetic protein receptor type 2)
- CACNA1C (calcium voltage-gated channel subunit alpha1 C)
- CALD1 (caldesmon 1)
- CC2D2A (coiled-coil and C2 domain containing 2A)
- CCSER2 (coiled-coil serine rich protein 2)
- CDKL1 (cyclin dependent kinase like 1)
- CFL2 (cofilin 2)
- CHD9 (chromodomain helicase DNA binding protein 9)
- CHIC1 (cysteine rich hydrophobic domain 1)
- CNN1 (calponin 1)
- CPED1 (cadherin like and PC-esterase domain containing 1)
- DACT3 (dishevelled binding antagonist of beta catenin 3)
- DIXDC1 (DIX domain containing 1)
- DNAJB14 (DnaJ heat shock protein family (Hsp40) member B14)
- DNAJC27 (DnaJ heat shock protein family (Hsp40) member C27)
- DPP8 (dipeptidyl peptidase 8)
- EML1 (EMAP like 1)
- EPM2A (EPM2A glucan phosphatase, laforin)
- ERCC6L2 (ERCC excision repair 6 like 2)
- FAM13B (family with sequence similarity 13 member B)
- FER (FER tyrosine kinase)
- FERMT2 (FERM domain containing kindlin 2)
- FILIP1L (filamin A interacting protein 1 like)
- FOXN3 (forkhead box N3)
- FRY (FRY microtubule binding protein)
- GPR135 (G protein-coupled receptor 135)
- GPR21 (G protein-coupled receptor 21)
- HCFC2 (host cell factor C2)
- HIPK3 (homeodomain interacting protein kinase 3)
- IRAG1 (inositol 1,4,5-triphosphate receptor associated 1)
- JPH2 (junctophilin 2)
- KATNAL1 (katanin catalytic subunit A1 like 1)
- KCNMA1 (potassium calcium-activated channel subfamily M alpha 1)
- KCNMB1 (potassium calcium-activated channel subfamily M regulatory beta subunit 1)
- KIDINS220 (kinase D interacting substrate 220)
- LMOD1 (leiomodin 1)
- LNPEP (leucyl and cystinyl aminopeptidase)
- LPP (LIM domain containing preferred translocation partner in lipoma)
- LRCH2 (leucine rich repeats and calponin homology domain containing 2)
- MARCHF1 (membrane associated ring-CH-type finger 1)
- MBD5 (methyl-CpG binding domain protein 5)
- MEF2A (myocyte enhancer factor 2A)
- MKLN1 (muskelin 1)
- MSRB3 (methionine sulfoxide reductase B3)
- MYH11 (myosin heavy chain 11)
- MYLK (myosin light chain kinase)
- MYO9A (myosin IXA)
- NBEA (neurobeachin)
- NCOA1 (nuclear receptor coactivator 1)
- NDE1 (nudE neurodevelopment protein 1)
- NEXN (nexilin F-actin binding protein)
- PDE4D (phosphodiesterase 4D)
- PGM5 (phosphoglucomutase 5)
- PJA2 (praja ring finger ubiquitin ligase 2)
- PKD2L2 (polycystin 2 like 2, transient receptor potential cation channel)
- PLEKHM3 (pleckstrin homology domain containing M3)
- PLN (phospholamban)
- PPP1R12A (protein phosphatase 1 regulatory subunit 12A)
- PPP1R12B (protein phosphatase 1 regulatory subunit 12B)
- PRICKLE2 (prickle planar cell polarity protein 2)
- PRKG1 (protein kinase cGMP-dependent 1)
- PRUNE2 (prune homolog 2 with BCH domain)
- PURA (purine rich element binding protein A)
- RAB9B (RAB9B, member RAS oncogene family)
- RNF150 (ring finger protein 150)
- RNF38 (ring finger protein 38)
- SBF2 (SET binding factor 2)
- SETBP1 (SET binding protein 1)
- SLC8A1 (solute carrier family 8 member A1)
- SLMAP (sarcolemma associated protein)
- SORBS1 (sorbin and SH3 domain containing 1)
- STON1 (stonin 1)
- STON1-GTF2A1L (STON1-GTF2A1L readthrough)
- SYNE1 (spectrin repeat containing nuclear envelope protein 1)
- SYNPO2 (synaptopodin 2)
- TACC1 (transforming acidic coiled-coil containing protein 1)
- TBCEL (tubulin folding cofactor E like)
- TEAD1 (TEA domain transcription factor 1)
- TMEM35A (transmembrane protein 35A)
- TNS1 (tensin 1)
- TPM1 (tropomyosin 1)
- TRPC1 (transient receptor potential cation channel subfamily C member 1)
- TRPC4 (transient receptor potential cation channel subfamily C member 4)
- TSPAN2 (tetraspanin 2)
- TTBK2 (tau tubulin kinase 2)
- WDFY3 (WD repeat and FYVE domain containing 3)
- WDR7 (WD repeat domain 7)
- ZBTB20 (zinc finger and BTB domain containing 20)
- ZC3H12B (zinc finger CCCH-type containing 12B)
- ZC3H6 (zinc finger CCCH-type containing 6)
- ZEB1 (zinc finger E-box binding homeobox 1)
- ZEB2 (zinc finger E-box binding homeobox 2)
- ZNF25 (zinc finger protein 25)
- ZNF483 (zinc finger protein 483)
- ZNF510 (zinc finger protein 510)

Gene list: SLC8A1-AS1
